Gene set: PIP5K1A
Species: Homo sapiens
Database: Harmonizome dataset Pathway Commons Protein-Protein Interactions
Description: phosphatidylinositol-4-phosphate 5-kinase, type I, alpha.  (NCBI Entrez Gene Database, 8394)
Link: http://www.ncbi.nlm.nih.gov/gene/8394
Set type: interacting protein
Association: protein-protein associations from low-throughput or high-throughput protein-protein interaction data
Measurement: association by data aggregation

Genes (191):
ABI1, ABI2, ACTB, ACTG1, ACTR2, ACTR3, AKT1, AKT2, AKT3, APBB1IP, APP, ARF1, ARF5, ARF6, ARL14, ARPC1A, ARPC2, ARPC3, ARPC4, ARPC5, ASAP1, BAIAP2, BCR, BRK1, BTK,
CADPS, CASP3, CD247, CD28, CD3G, CD80, CD86, CDC42, CDH1, CEP43, CLTA, CLTB, CNTRL, COPA, CPSF2, CPSF3, CPSF6, CSNK1A1, CSTF2, CTNNA1, CTNNB1, CTNND1, CUX1, CYFIP2, DCC,
DOCK1, DVL1, DVL2, DVL3, EFNB1, EFNB2, EFNB3, EPHB1, EPHB2, EPHB3, EPHB4, EPHB6, EZR, FCGR1A, FCGR2A, FCGR3A, FGF1, FGF10, FGF16, FGF17, FGF18, FGF19, FGF2, FGF20, FGF22,
FGF23, FGF3, FGF4, FGF5, FGF6, FGF7, FGF8, FGF9, FGFR1, FGFR1OP2, FGFR2, FGFR3, FGFR4, FYN, FZD5, GAB1, GAB2, GBF1, GOSR2, GRAP2, GRB2, GSN, HECW2, HNF4A, HRAS,
IGHG1, IGHG2, IGHG3, IGHG4, IGKC, IGKV1-5, IGKV4-1, IGLC1, IGLC2, IGLC3, IGLC6, INS, IQSEC1, ITGAV, ITGB1BP2, ITGB3, ITK, ITSN1, JUP, KL, KLB, LAT, LAT2, LCK, LCP2,
LRP6, LRRFIP1, MORF4L2, MYO10, MYO18A, NCK1, NCKAP1, NCKIPSD, NTN1, PDCD2L, PDPK1, PIP5KL1, PLCG1, PLCG2, PLD1, PLD2, PLOD2, PPP1R7, PTK2, RAC1, RAP1A, RAP1B, RARA, RARB, RARG,
RHOA, RHOB, RHOC, ROCK1, ROCK2, RRAS, SDC1, SDC2, SDC4, SDCBP, SHC1, SIRT1, SOS1, SRC, SRP14, SYK, SYMPK, TEC, TIRAP, TLN1, TRIM24, TRIO, TUT1, TXK, UBC,
UBD, USO1, VAV1, VAV2, VAV3, VCL, WAS, WASF1, WASF2, WASF3, WASL, WIPF1, WIPF2, WNT3A, XPO5, ZMYM2
